GO term: chaperone-mediated autophagy
Species: Rattus norvegicus
Database: Gene Ontology annotations
Description: The autophagy process which begins when chaperones and co-chaperones recognize a target motif and unfold the substrate protein. The proteins are then transported to the lysosome where they are degraded.
Identifier: GO:0061684
Synonyms: chaperone-assisted selective autophagy
Parent terms: is a autophagy; is a protein catabolic process
Child terms with annotated genes: protein targeting to lysosome involved in chaperone-mediated autophagy (3)
Aspect: biological process
Evidence codes: IDA direct assay; IEA electronic annotation; IGI genetic interaction; IMP mutant phenotype; ISO sequence orthology; NAS non-traceable author statement

Genes annotated directly (11):
- AABR07048992.1: involved in, IEA
- Atg5 (autophagy related 5): involved in, IMP PMID:23434281
- Atg7 (autophagy related 7): involved in, IMP PMID:23434281
- Atg9b (autophagy related 9B): acts upstream of or within, ISO
- Haus8l2 (HAUS augmin-like complex, subunit 8 like 2): involved in, IEA
- Hsp90aa1 (heat shock protein 90 alpha family class A member 1): involved in, NAS PMID:18644871
- Hsp90ab1 (heat shock protein 90 alpha family class B member 1): involved in, NAS PMID:18644871
- Hspa8 (heat shock protein family A (Hsp70) member 8): acts upstream of or within, IGI with Lamp2 PMID:18644871 | involved in, IDA PMID:18644871; IEA; ISO
- Lamp2 (lysosome associated membrane protein 2): acts upstream of or within, ISO | involved in, IDA PMID:11082038; ISO
- Stub1 (STIP1 homology and U-box containing protein 1): involved in, IMP PMID:23434281
- Synpo2 (synaptopodin 2): involved in, IMP PMID:23434281

Further genes annotated to more specific terms (1):
Clu
